Pathway: pyruvate carboxylase deficiency pathway
Species: Homo sapiens
Database: Rat Genome Database Pathway Ontology annotations
Description: An autosomal recessive metabolic disorder resulting from impaired pyruvate metabolism. An absent or decreased activity of pyruvate carboxylase results in an altered pyruvate pathway.
Identifier: PW:0001775
Synonyms: pyruvate carboxylase deficiency disease pathway
Parent terms: is a inborn error of pyruvate metabolism pathway
Evidence codes: EXP inferred from experiment

Genes annotated directly: EXP from SMPDB (5):
AARS1, AARS2, AGXT, GPT, PC
